# replication fork (GO:0005657)

Organism: Rattus norvegicus
Source: miEAA, GO Annotations indirect mature

microRNAs (6):
- rno-miR-127-3p
- rno-miR-181a-5p
- rno-miR-30a-5p
- rno-miR-30b-5p
- rno-miR-30c-5p
- rno-miR-34a-5p
